microRNA set: inactivation of MAPKK activity
Species: Homo sapiens
Database: miEAA, miRPathDB GO Biological process mature

microRNAs (2):
hsa-miR-185-5p hsa-miR-218-5p
